Organism: Mus musculus
Source: MSigDB 2026.2.Mm, Mammalian Phenotype Ontology

Members (25):
Mefv Flg Hck Fyn Tnfsf13 Retnla Rad50 Nfatc2 Gpr84 Socs4 Il4 Ctse Havcr1 Cish Gpr34 Ccr4 Atf3 Il17b Mmp9 Tnfrsf21 Exph5 Rgs16 Cd300lf Tslp Ifng

Gene list: MP_INCREASED_INTERLEUKIN_5_SECRETION
increase in the production or release of a cytokine that promotes differentiation and activation of eosinophils; it also triggers activated B-cells to differentiate into immunoglobulin-secreting cells
Exact source: MP:0008702
